Organism: Homo sapiens
Source: Harmonizome dataset GeneRIF Biological Term Annotations
Set type: biological term
Association: gene-biological term associations from literature-supported statements describing functions of genes
Measurement: association by literature curation

Genes (76):
- SIX1 (SIX homeobox 1)
- WT1 (WT1 transcription factor)
- DCBLD2 (discoidin, CUB and LCCL domain containing 2)
- MGAT5 (alpha-1,6-mannosylglycoprotein 6-beta-N-acetylglucosaminyltransferase)
- CTLA4 (cytotoxic T-lymphocyte associated protein 4)
- EZR (ezrin)
- GSTM3 (glutathione S-transferase mu 3)
- TFAP2A (transcription factor AP-2 alpha)
- PAX3 (paired box 3)
- KDR (kinase insert domain receptor)
- HDGF (heparin binding growth factor)
- CADM1 (cell adhesion molecule 1)
- IGFBP3 (insulin like growth factor binding protein 3)
- BRAF (B-Raf proto-oncogene, serine/threonine kinase)
- EGFR (epidermal growth factor receptor)
- GSTM1 (glutathione S-transferase mu 1)
- KRAS (KRas proto-oncogene, GTPase)
- AMFR (autocrine motility factor receptor)
- CRYAB (crystallin alpha B)
- BSG (basigin (Ok blood group))
- PLXNB1 (plexin B1)
- HIF1A (hypoxia inducible factor 1 subunit alpha)
- TWIST1 (twist family bHLH transcription factor 1)
- PROP1 (PROP paired-like homeobox 1)
- EGF (epidermal growth factor)
- CTNNB1 (catenin beta 1)
- BDNF (brain derived neurotrophic factor)
- ACP1 (acid phosphatase 1)
- FLT1 (fms related receptor tyrosine kinase 1)
- IL10 (interleukin 10)
- FSCN1 (fascin actin-bundling protein 1)
- CTNNBIP1 (catenin beta interacting protein 1)
- TFAP2C (transcription factor AP-2 gamma)
- VEGFA (vascular endothelial growth factor A)
- ERBB2 (erb-b2 receptor tyrosine kinase 2)
- ABCC4 (ATP binding cassette subfamily C member 4 (PEL blood group))
- TP53 (tumor protein p53)
- HSPA4 (heat shock protein family A (Hsp70) member 4)
- CD24 (CD24 molecule)
- GSTT1 (glutathione S-transferase theta 1)
- F8 (coagulation factor VIII)
- ENG (endoglin)
- PGK1 (phosphoglycerate kinase 1)
- KLK6 (kallikrein related peptidase 6)
- EPCAM (epithelial cell adhesion molecule)
- FBN1 (fibrillin 1)
- CXCL13 (C-X-C motif chemokine ligand 13)
- PTEN (phosphatase and tensin homolog)
- MTNR1A (melatonin receptor 1A)
- GAPDH (glyceraldehyde-3-phosphate dehydrogenase)
- CD34 (CD34 molecule)
- SLC6A4 (solute carrier family 6 member 4)
- IGF1 (insulin like growth factor 1)
- SDC1 (syndecan 1)
- CDH1 (cadherin 1)
- VDR (vitamin D receptor)
- SRCIN1 (SRC kinase signaling inhibitor 1)
- TYRP1 (tyrosinase related protein 1)
- IFNL3 (interferon lambda 3)
- MIR221 (microRNA 221)
- FKBP10 (FKBP prolyl isomerase 10)
- INSL3 (insulin like 3)
- ABCC1 (ATP binding cassette subfamily C member 1 (ABCC1 blood group))
- FOXP1 (forkhead box P1)
- ITIH5 (inter-alpha-trypsin inhibitor heavy chain 5)
- CPB2 (carboxypeptidase B2)
- CDKN2A (cyclin dependent kinase inhibitor 2A)
- PDPN (podoplanin)
- PARVB (parvin beta)
- ALK (ALK receptor tyrosine kinase)
- MET (MET proto-oncogene, receptor tyrosine kinase)
- CD38 (CD38 molecule)
- PODXL (podocalyxin like)
- ICAM1 (intercellular adhesion molecule 1)
- MIR21 (microRNA 21)
- KIT (KIT proto-oncogene, receptor tyrosine kinase)

Gene list: unfavourable
